Disease: pontocerebellar hypoplasia type 16
Species: Xenopus laevis
Database: Alliance of Genome Resources disease annotations
Description: A pontocerebellar hypoplasia characterized by hypotonia and severe global developmental delay apparent from early infancy that has material basis in homozygous or compound heterozygous mutation in the MINPP1 gene on chromosome 10q23.2.
Identifier: DOID:0112333
Synonyms: PCH16
Parent terms: is a autosomal recessive disease; is a pontocerebellar hypoplasia
Evidence codes: IEA electronic annotation

Associated genes (2):
- minpp1.L (multiple inositol-polyphosphate phosphatase 1 L homeolog): implicated via orthology, IEA based on MINPP1 (Hsa)
- minpp1.S (multiple inositol-polyphosphate phosphatase 1 S homeolog): implicated via orthology, IEA based on MINPP1 (Hsa)
